PMC3545927 F6
Homo sapiens, Enrichr library PFOCR Pathways 2023

Study: PMC3545927
Set type: genes read from a pathway figure of a published paper
Resource: https://pfocr.wikipathways.org/

Genes (19):
- FURIN (furin, paired basic amino acid cleaving enzyme)
- ATF2 (activating transcription factor 2)
- GSK3B (glycogen synthase kinase 3 beta)
- PDK1 (pyruvate dehydrogenase kinase 1)
- SMAD5 (SMAD family member 5)
- ALK (ALK receptor tyrosine kinase)
- BMP10 (bone morphogenetic protein 10)
- SMAD2 (SMAD family member 2)
- APC (APC regulator of Wnt signaling pathway)
- SMAD3 (SMAD family member 3)
- BMP7 (bone morphogenetic protein 7)
- SMAD1 (SMAD family member 1)
- BMP5 (bone morphogenetic protein 5)
- SMAD4 (SMAD family member 4)
- BMPR2 (bone morphogenetic protein receptor type 2)
- BMP2 (bone morphogenetic protein 2)
- DVL1 (dishevelled segment polarity protein 1)
- GATA4 (GATA binding protein 4)
- BMP4 (bone morphogenetic protein 4)
